Organism: Drosophila melanogaster
Source: FlyBase gene groups

Members (1):
- eya (eyes absent)

Gene group: Eya family protein tyrosine phosphatases (EYA)
Identifier: FBgg0001622
Parent terms: subgroup of Protein tyrosine phosphatases (PTP); subgroup of Had family protein phosphatases (HAD-PP)
